Chromosome 4
Arabidopsis thaliana, miEAA, miRBase Chromosomes precursor

microRNAs (55):
- ath-MIR156b
- ath-MIR156c
- ath-MIR160b
- ath-MIR165b
- ath-MIR168a
- ath-MIR169g
- ath-MIR1887
- ath-MIR2936
- ath-MIR319a
- ath-MIR3932a
- ath-MIR3932b
- ath-MIR397a
- ath-MIR397b
- ath-MIR401
- ath-MIR405d
- ath-MIR419
- ath-MIR4221
- ath-MIR4239
- ath-MIR4240
- ath-MIR447a
- ath-MIR447b
- ath-MIR447c
- ath-MIR5017
- ath-MIR5020a
- ath-MIR5020b
- ath-MIR5026
- ath-MIR5028
- ath-MIR5634
- ath-MIR5635c
- ath-MIR5635d
- ath-MIR5645b
- ath-MIR5645e
- ath-MIR5658
- ath-MIR5660
- ath-MIR5661
- ath-MIR5996
- ath-MIR780
- ath-MIR8172
- ath-MIR8176
- ath-MIR8178
- ath-MIR8179
- ath-MIR824
- ath-MIR826a
- ath-MIR826b
- ath-MIR828
- ath-MIR832
- ath-MIR841a
- ath-MIR841b
- ath-MIR845a
- ath-MIR845b
- ath-MIR850
- ath-MIR852
- ath-MIR857
- ath-MIR863
- ath-MIR867
